Organism: Xenopus laevis
Source: Alliance of Genome Resources disease annotations
Evidence codes: IEA electronic annotation

Associated genes (7):
- acp1.L (acid phosphatase 1 L homeolog): implicated via orthology, IEA based on ACP1 (Hsa)
- acp1.S (acid phosphatase 1 S homeolog): implicated via orthology, IEA based on ACP1 (Hsa)
- ar.L (androgen receptor L homeolog): implicated via orthology, IEA based on AR (Hsa)
- drd4.L (dopamine receptor D4 L homeolog): implicated via orthology, IEA based on DRD4 (Hsa)
- drd4.S (dopamine receptor D4 S homeolog): implicated via orthology, IEA based on DRD4 (Hsa)
- htr1b.L (5-hydroxytryptamine (serotonin) receptor 1B, G protein-coupled L homeolog): implicated via orthology, IEA based on HTR1B (Hsa)
- htr1b.S (5-hydroxytryptamine (serotonin) receptor 1B, G protein-coupled S homeolog): implicated via orthology, IEA based on HTR1B (Hsa)

Disease: conduct disorder
A specific developmental disorder marked by a pattern of repetitive behavior wherein the rights of others or social norms are violated.
Identifier: DOID:12995
Synonyms: behavior disorder; conduct disorders
Parent terms: is a Attention Deficit and Disruptive Behavior Disorders
